hypertrophic cardiomyopathy 6
Homo sapiens, GenCC gene-disease validity submissions

Identifier: MONDO:0010946

Genes (1):
- PRKAG2 (protein kinase AMP-activated non-catalytic subunit gamma 2): strong (autosomal dominant, Labcorp Genetics (formerly Invitae)) PMID:11371514 PMID:11827995; definitive (autosomal dominant, G2P) PMID:11371514 PMID:12015471
